GO term: xenobiotic transmembrane transport
Species: Candidozyma auris
Database: Gene Ontology annotations
Description: The process in which a xenobiotic, a compound foreign to the organism exposed to it, is transported across a membrane. It may be synthesized by another organism (like ampicilin) or it can be a synthetic chemical.
Identifier: GO:0006855
Synonyms: drug membrane transport
Parent terms: is a xenobiotic transport; is a transmembrane transport
Aspect: biological process
Evidence codes: IEA electronic annotation

Genes annotated directly: acts upstream of or within, IEA (5):
CJI97_001595 CJI97_003943 CJI97_004181 CJI97_004978 CJI97_005028
